Organism: Homo sapiens
Source: miEAA, miRTarBase mature

microRNAs (40):
- hsa-miR-1197
- hsa-miR-1306-5p
- hsa-miR-130b-5p
- hsa-miR-1470
- hsa-miR-2116-5p
- hsa-miR-26b-3p
- hsa-miR-29a-3p
- hsa-miR-29b-3p
- hsa-miR-29c-3p
- hsa-miR-3117-5p
- hsa-miR-3127-3p
- hsa-miR-4287
- hsa-miR-4436a
- hsa-miR-4469
- hsa-miR-4667-3p
- hsa-miR-4685-3p
- hsa-miR-4700-3p
- hsa-miR-4743-3p
- hsa-miR-4753-3p
- hsa-miR-4768-5p
- hsa-miR-4778-5p
- hsa-miR-5000-3p
- hsa-miR-5088-3p
- hsa-miR-5682
- hsa-miR-5683
- hsa-miR-600
- hsa-miR-660-3p
- hsa-miR-6741-3p
- hsa-miR-6756-3p
- hsa-miR-6809-3p
- hsa-miR-6817-3p
- hsa-miR-6833-3p
- hsa-miR-6845-3p
- hsa-miR-6867-3p
- hsa-miR-6871-3p
- hsa-miR-6873-3p
- hsa-miR-6888-3p
- hsa-miR-7110-3p
- hsa-miR-7113-3p
- hsa-miR-942-5p

microRNA set: EPHX2
